male genitalia development
Mus musculus, Gene Ontology annotations

The process whose specific outcome is the progression of the male genitalia over time, from its formation to the mature structure.

Identifier: GO:0030539
Synonyms: male genital development
Parent terms: is a genitalia development; is a reproductive system development; part of male sex differentiation
Child terms with annotated genes: male genitalia morphogenesis (5)
Aspect: biological process
Evidence codes: IDA direct assay; IEA electronic annotation; IGI genetic interaction; IMP mutant phenotype; ISO sequence orthology; ISS sequence or structural similarity

Genes annotated directly (18):
- Lgr4 (leucine-rich repeat-containing G protein-coupled receptor 4): acts upstream of or within, IMP PMID:16406039
- Srd5a2 (steroid 5 alpha-reductase 2): acts upstream of or within, IMP PMID:11606430 | involved in, IEA
- Shh (sonic hedgehog signaling molecule): acts upstream of or within, IMP (results in development of genital tubercle) PMID:11684660
- Hoxd13 (homeobox D13): acts upstream of or within, IMP (results in development of penis) PMID:8106170
- Dhcr24 (24-dehydrocholesterol reductase): acts upstream of or within, IMP (results in development of testis) PMID:14684813
- Hoxa13 (homeobox A13): acts upstream of or within, IMP (results in development of genital tubercle) PMID:12783783
- Wt1 (WT1 transcription factor): involved in, IMP PMID:10077614
- Bmp5 (bone morphogenetic protein 5): acts upstream of or within, IGI with Bmp6 (results in development of os penis) PMID:9664685
- Asb1 (ankyrin repeat and SOCS box-containing 1): acts upstream of or within, IMP PMID:11509662
- Greb1l (growth regulation by estrogen in breast cancer-like): acts upstream of or within, IMP PMID:29100091
- Pdgfra (platelet derived growth factor receptor, alpha polypeptide): acts upstream of or within, IMP PMID:12651897
- Tex15 (testis expressed gene 15 meiosis and synapsis associated): acts upstream of or within, IMP (results in development of testis) PMID:18283110
- Bmp6 (bone morphogenetic protein 6): acts upstream of or within, IGI with Bmp5 (results in development of os penis) PMID:9664685
- Sox2 (SRY (sex determining region Y)-box 2): acts upstream of or within, IMP (results in development of testis) PMID:16932809
- Fgf8 (fibroblast growth factor 8): acts upstream of or within, IDA (results in development of genital tubercle) PMID:12783783
- Ctnnb1 (catenin beta 1): acts upstream of or within, IMP (results in development of genital tubercle of male) PMID:19282366
- Wnt9b (WNT family member 9B): acts upstream of or within, IMP PMID:16054034
- Tbx3 (T-box 3): involved in, ISS; IEA; ISO

Further genes annotated to more specific terms (4):
Ar Sycp2 Klhl10 Fgf10
